Disease: Expressionless face
Species: Homo sapiens
Database: DisGeNET, all sources
UMLS: C0813217
Class: Finding

Score 0.1 to 0.3 (31):
- SLC25A4 (solute carrier family 25 member 4)
- ATP1A3 (ATPase Na+/K+ transporting subunit alpha 3)
- EIF4G1 (eukaryotic translation initiation factor 4 gamma 1)
- FTL (ferritin light chain)
- GBA1 (glucosylceramidase beta 1)
- PODXL (podocalyxin like)
- POLG (DNA polymerase gamma, catalytic subunit)
- SLC6A3 (solute carrier family 6 member 3)
- SLC18A2 (solute carrier family 18 member A2)
- SNCA (synuclein alpha)
- SPR (sepiapterin reductase)
- PLA2G6 (phospholipase A2 group VI)
- SYNJ1 (synaptojanin 1)
- PLAA (phospholipase A2 activating protein)
- DNAJC6 (DnaJ heat shock protein family (Hsp40) member C6)
- TECPR2 (tectonin beta-propeller repeat containing 2)
- ATP6AP2 (ATPase H+ transporting accessory protein 2)
- TXNL4A (thioredoxin like 4A)
- POLG2 (DNA polymerase gamma 2, accessory subunit)
- DNAJC13 (DnaJ heat shock protein family (Hsp40) member C13)
- ATP13A2 (ATPase cation transporting 13A2)
- SLC39A14 (solute carrier family 39 member 14)
- FBXO7 (F-box protein 7)
- GIGYF2 (GRB10 interacting GYF protein 2)
- RRM2B (ribonucleotide reductase regulatory TP53 inducible subunit M2B)
- KCNK9 (potassium two pore domain channel subfamily K member 9)
- CC2D1A (coiled-coil and C2 domain containing 1A)
- SLC30A10 (solute carrier family 30 member 10)
- VPS35 (VPS35 retromer complex component)
- TWNK (twinkle mtDNA helicase)
- LRRK2 (leucine rich repeat kinase 2)
